Organism: Homo sapiens
Source: Enrichr library DSigDB
Set type: genes related to a drug: targets, kinase assay hits, perturbation signatures and literature links
Resource: http://tanlab.ucdenver.edu/DSigDB/DSigDBv1.0/

Genes (11):
CTDSP1, CHRNA4, APOBEC3A, CHRNA7, CHRFAM7A, POLB, CHRNB2, SLC12A5, EHMT2, ERAP1, APOBEC3G

Gene set: Glaucine Methiodide TTD 00008221
